# autosomal dominant intellectual developmental disorder 53

Organism: Xenopus tropicalis
Source: Alliance of Genome Resources disease annotations
Evidence codes: IEA electronic annotation

An autosomal dominant intellectual developmental disorder that has material basis in heterozygous mutation in the CAMK2A gene on chromosome 5q32.

Associated genes (1):
- camk2a (calcium/calmodulin dependent protein kinase (CaM kinase) II alpha): implicated via orthology, IEA based on CAMK2A (Hsa)

Identifier: DOID:0080228
Synonyms: autosomal dominant mental retardation 53; INTELLECTUAL DISABILITY, AUTOSOMAL DOMINANT 53; MRD53
Parent terms: is a autosomal dominant intellectual developmental disorder
